microRNA set: Telomere C-strand synthesis initiation
Species: Homo sapiens
Database: miEAA, miRPathDB Reactome mature

microRNAs (4):
hsa-miR-145-3p hsa-miR-193b-3p hsa-miR-3605-5p hsa-miR-888-3p
